Organism: Xenopus tropicalis
Source: Gene Ontology annotations
Aspect: biological process
Evidence codes: IBA biological aspect of ancestor

Genes annotated directly: involved in, IBA (5):
atp5f1b, atp5me, atp5mf, atp5po, mtnap1

GO term: proton motive force-driven mitochondrial ATP synthesis
The chemical reactions and pathways resulting in the formation of ATP driven by transport of protons across a mitochondrial membrane to generate an electrochemical gradient (proton-motive force).
Identifier: GO:0042776
Parent terms: is a proton motive force-driven ATP synthesis; part of oxidative phosphorylation
